# histone butyryltransferase activity

Organism: Saccharomyces cerevisiae S288C
Source: Gene Ontology annotations
Aspect: molecular function
Evidence codes: IDA direct assay

Catalysis of the reaction: butyryl-CoA + histone = CoA + butyryl-histone.

Complexes and other annotated entities (1):
- ADA complex: enables, IDA (part of peptidyl-lysine butyrylation) PMID:34140538

Identifier: GO:0140069
Parent terms: is a peptide butyryltransferase activity; is a histone modifying activity
